Organism: Homo sapiens
Source: Harmonizome dataset Reactome Pathways 2024
Set type: pathway
Association: protein-pathway associations from curated pathways
Measurement: association by literature curation

Genes (8):
ALOX5, IL13, IL18, IL18BP, IL18R1, IL18RAP, IL37, IL4

Gene list: Interleukin-18 signaling
Link: https://reactome.org/PathwayBrowser/#/R-HSA-9012546
